# resistance to chemicals: increased (cinnamic acid)

Organism: Saccharomyces cerevisiae S288C
Source: Saccharomyces Genome Database phenotype annotations

Genes whose perturbation gives this phenotype (1):
- PAD1 (phenylacrylic acid decarboxylase PAD1): overexpression, homozygous diploid PMID:11693915

Parent terms: is a resistance to chemicals: increased
